Organism: Candida tropicalis MYA-3404
Source: Gene Ontology annotations
Aspect: cellular component
Evidence codes: IEA electronic annotation

Genes annotated directly: located in, IEA (75):
ACH1, ALA1, ALO1, AOX1, AOX2, ARG5,6, ATP3, CAT2, CIT1, CTRG_00283, CTRG_00359, CTRG_00441, CTRG_00838, CTRG_01370, CTRG_01700, CTRG_01733, CTRG_01809, CTRG_01873, CTRG_02057, CTRG_02083, CTRG_02421, CTRG_02462, CTRG_02633, CTRG_02762, CTRG_02966,
CTRG_03003, CTRG_03021, CTRG_03031, CTRG_03255, CTRG_03509, CTRG_03713, CTRG_03917, CTRG_04000, CTRG_04036, CTRG_04268, CTRG_04771, CTRG_04857, CTRG_04858, CTRG_04859, CTRG_04961, CTRG_05222, CTRG_05349, CTRG_05367, CTRG_05398, CTRG_05447, CTRG_05841, CTRG_06117, CYC1, CYC3, CYT2,
EHD3, GCF1, GOA1, HPD1, HSP90, HXK1, LPD1, MCU1, MRS4, MSU1, PEL1, PHB2, POT1-2, PTC2, PTC4, PTC5, PTC6, PTC7, PUT1, PUT2, RIM1, SFC1, SOD2, SRR1, YFH1

Further genes annotated to more specific terms (50):
ACO1, COX13, COX17, COX4, COX6, CTRG_00060, CTRG_01738, CTRG_02351, CTRG_02847, CTRG_03053, CTRG_03104, CTRG_03254, CTRG_03550, CTRG_04330, CTRG_04392, CTRG_04402, CTRG_04772, CTRG_05324, CTRG_05812, HFL1, HMI1, LAT1, MAM33, MAS1, MAS2,
MCI4, MDM34, MGM101, MIM1, PET9, POR1, QCR9, SAM37, SCO1, SDH4, SLP2, SUV3, TIM10, TIM12, TIM13, TIM17, TIM23, TIM44, TIM8, TIM9, TOM20, TOM22, TOM40, TOM7, YDJ1

GO term: mitochondrion
A semiautonomous, self replicating organelle that occurs in varying numbers, shapes, and sizes in the cytoplasm of virtually all eukaryotic cells. It is notably the site of tissue respiration.
Identifier: GO:0005739
Synonyms: mitochondria
Parent terms: is a intracellular membrane-bounded organelle; part of cytoplasm
Child terms with annotated genes: mitochondrial envelope (36); mitochondrial matrix (18); mitochondrial protein-containing complex (16)
